CREM (cAMP responsive element modulator)
Homo sapiens, ChEA3 tissue library, upper GI

Content: genes co-expressed with the factor in samples of this tissue

Co-expressed genes (300):
HCST, TYROBP, FCER1G, RNASE6, DOK2, CD86, FYB1, AIF1, SPNS3, CSF1R, FOLR2, HLA-DMA, MS4A7, HPGDS, LTC4S, HLA-DMB, PARVG, CD300LB, HLA-DPB1, THEMIS2, IRF8, EVI2A, SRGN, WAS, FPR1,
CXCR4, CCL3L3, GPR183, TNFRSF1B, HHEX, GMFG, C1QA, CST3, MAF, LAIR1, FTL, RGS18, FCGR1A, TFEC, CCL3, LY86, RNASE1, CLEC10A, HLA-DRB3, VMO1, LY96, ITGB2, NCF1C, RP11-129H15.4, RP11-122G18.9,
OR7E106P, RP5-836E8.1, SUB1P1, RP11-2G17.1, CCL3L1, NPM1P51, SETP11, HLA-DRB1, CASP1, SIGLEC7, IGFLR1, MS4A4A, ADAP2, RPL27AP8, MS4A6A, TRH, LYVE1, IL4I1, CTC-563A5.4, C3AR1, CEACAM4, ADGRG5, PTPRC, RP11-548K12.2, TPT1,
RP11-101O6.2, TNF, NLRC4, CCL4, HSPD1P10, ATF5, SOWAHD, MAFB, ITM2B, CORO1A, C1QB, C1QC, CD14, SCB-64M4.1, POU2F2, GPR34, LILRB3, OTULINL, MRPS36P1, FCGRT, RP11-395C3.1, RP11-157G21.2, RP11-204K16.1, CD4, KLF2,
SMAP2, LAPTM5, ZNF257, TLR7, PLD4, RETN, STX11, NSRP1P1, HLA-DPA1, SIGLEC12, BANF2, CCR5, HLA-DRA, DMRTC2, CCL4L2, CXCL16, CNPY3, IL18RAP, HLA-DQB1, HERPUD1, GPR171, RP11-232L2.1, RP11-297L17.6, VSIG4, RGS1,
RP11-298I3.5, RCSD1, ARRB2, CYTH4, ADAM3A, HBEGF, GADD45B, DSTNP2, HLA-DRB4, BHLHE41, SESN1, ARHGAP9, CCR1, RP11-215A21.2, WIPF1, CD300LF, RP11-368M16.6, RP3-522P13.1, RP11-43D4.2, RNF144B, SERPINB9, RPL13P2, BIN2, TMBIM4, HNRNPA1P42,
PYROXD1, ARHGDIB, KCNH5, HSPA8P14, WDFY4, UBA52, MNDA, PKIB, AL049794.1, PDCL3, ZNF200, CD74, BMS1P13, BSND, PLEK, GK, CSF2RA, PPP1R3D, CYRIA, FMNL1, EEF1DP7, GNPTG, ATP8B4, GIMAP4, HACD4,
BMS1P16, CISD2, CDC42SE2, RP3-522P13.2, PNMA5, CALHM6, PREX1, RP11-613M10.9, SAMSN1, TNFSF4, FLI1, FTH1, MYO1F, JAML, BID, DNAJA1, CD36, RP11-490G8.1, SCN4B, IFI30, TBXAS1, PILRA, MCUR1, CTD-2290C23.2, SLC2A3,
ZSCAN9, MEF2C, CD200R1, DPEP2, ATP6V0E1, SNX20, SDR42E2, CTC-554D6.1, SIGLEC9, DPH6, CASS4, SLC26A11, CFAP418, C19orf84, LGMN, CPVL, CYP7A1, ABI3, SLC2A14, PFDN4, RAD51C, ARHGAP25, RGS16, SYTL3, AC002429.5,
HCK, IL10RA, CD300A, CYBB, GPX4, P2RY14, SAT1, VSIR, LILRB2, CH17-8C20.5, CLIC2, CCDC152, KLHDC7B, CTD-2207O23.10, HES1, LIMD2, ATOX1, BMS1P11, PRDM9, SGK3, EPSTI1, RP11-809N15.3, TLR8, CRTAM, AMPD3,
CARD16, ATP2B1, NDUFA3, APRT, IER5, AC008759.1, RP1-89D4.1, C9orf72, RGS2, AC006960.5, FAM162A, NPC2, TYMP, KIF17, PRMT9, RP11-477G18.1, CLPX, CEP162, NINJ1, CPT1C, FCMR, AOAH, BATF3, RPS27L, FES,
HLA-DPB2, NCF2, TMSB4X, FGR, RP11-229M1.2, H3C4, RP11-240E2.2, NCF1B, LY6H, EVI2B, LMO2, ZNF124, P2RY6, RP1-232L22__B.1, ACSM2B, CREG1, SKIC8, CYTIP, DNAJA4, LPAR6, FLOT1, CCR2, NLRP3, CXorf38, PPIH
